# phosphatase activator activity

Organism: Homo sapiens
Source: miEAA, miRPathDB GO Molecular function mature

microRNAs (12):
- hsa-miR-4463
- hsa-miR-206
- hsa-miR-583
- hsa-let-7c-3p
- hsa-miR-6165
- hsa-miR-1276
- hsa-miR-196b-5p
- hsa-miR-3654
- hsa-miR-423-5p
- hsa-miR-3680-3p
- hsa-miR-196a-5p
- hsa-miR-1-3p
